Organism: Drosophila melanogaster
Source: Gene Ontology annotations
Aspect: molecular function
Evidence codes: IEA electronic annotation

Genes annotated directly: enables, IEA (4):
CG5235, olf413, Phm, Tbh

GO term: oxidoreductase activity, acting on paired donors, with incorporation or reduction of molecular oxygen, reduced ascorbate as one donor, and incorporation of one atom of oxygen
Catalysis of an oxidation-reduction (redox) reaction in which hydrogen or electrons are transferred from reduced ascorbate and one other donor, and one atom of oxygen is incorporated into one donor.
Identifier: GO:0016715
Parent terms: is a monooxygenase activity; is a oxidoreductase activity, acting on paired donors, with incorporation or reduction of molecular oxygen
Child terms with annotated genes: dopamine beta-monooxygenase activity (3); peptidylglycine monooxygenase activity (1); tyramine-beta hydroxylase activity (3)
